Organism: Drosophila melanogaster
Source: Gene Ontology annotations
Aspect: biological process
Evidence codes: IMP mutant phenotype

Genes annotated directly (1):
- IP3K2 (Inositol 1,4,5-triphosphate kinase 2): involved in, IMP PMID:25306920

GO term: negative regulation of cytosolic calcium ion concentration
Any process that decreases the concentration of calcium ions in the cytosol.
Identifier: GO:0051481
Synonyms: cytosolic calcium ion concentration reduction; reduction of calcium ion concentration in cytosol; reduction of cytosolic calcium ion concentration
Parent terms: is a regulation of biological quality
